Compound: Progranulin modulator-3
Species: Homo sapiens
Database: Probes & Drugs

Targets (6):
- HPGD (15-hydroxyprostaglandin dehydrogenase): biochemical pActivity 4.4
- KDM4E (lysine demethylase 4E): biochemical pActivity 4.5
- NPC1 (NPC intracellular cholesterol transporter 1): biochemical pActivity 5.75
- RAB9A (RAB9A, member RAS oncogene family): biochemical pActivity 5.6
- RORC (RAR related orphan receptor C): biochemical pActivity 4.55
- SMN1 (survival of motor neuron 1, telomeric): biochemical pActivity 4.9
